Set: Vitamin digestion and absorption
Species: Mus musculus
Database: Enrichr library KEGG 2019 Mouse
Set type: genes taking part in a curated pathway
Resource: https://www.kegg.jp/

Genes (24):
- Abcc1 (ATP-binding cassette, sub-family C member 1)
- Apoa1 (apolipoprotein A-I)
- Apoa4 (apolipoprotein A-IV)
- Apob (apolipoprotein B)
- Awat2 (acyl-CoA wax alcohol acyltransferase 2)
- Btd (biotinidase)
- Cubn (cubilin)
- Folh1 (folate hydrolase 1)
- Rbp2 (retinol binding protein 2, cellular)
- Lmbrd1 (LMBR1 domain containing 1)
- Lrat (lecithin-retinol acyltransferase (phosphatidylcholine-retinol-O-acyltransferase))
- Cblif (cobalamin binding intrinsic factor)
- Mmachc (methylmalonic aciduria cblC type, with homocystinuria)
- Plb1 (phospholipase B1)
- Pnlip (pancreatic lipase)
- Scarb1 (scavenger receptor class B, member 1)
- Slc19a1 (solute carrier family 19 (folate transporter), member 1)
- Slc19a2 (solute carrier family 19 (thiamine transporter), member 2)
- Slc19a3 (solute carrier family 19, member 3)
- Slc23a1 (solute carrier family 23 (nucleobase transporters), member 1)
- Slc46a1 (solute carrier family 46, member 1)
- Slc52a3 (solute carrier protein family 52, member 3)
- Slc5a6 (solute carrier family 5 (sodium-dependent vitamin transporter), member 6)
- Tcn2 (transcobalamin 2)
